Organism: Saccharomyces cerevisiae S288C
Source: Saccharomyces Genome Database phenotype annotations

Genes whose perturbation gives this phenotype (118):
- AAN1 (Aan1p): null, heterozygous diploid, systematic mutation set PMID:24360837
- ACH1 (acetyl-CoA hydrolase): null, heterozygous diploid, systematic mutation set PMID:24360837
- ARC18 (Arc18p): null, homozygous diploid, systematic mutation set PMID:24360837
- ARP6 (Arp6p): null, homozygous diploid, systematic mutation set PMID:24360837
- ATC1 (Atc1p): null, heterozygous diploid, systematic mutation set PMID:24360837
- ATF1 (alcohol O-acetyltransferase): null, heterozygous diploid, systematic mutation set PMID:24360837
- BNI1 (formin BNI1): null, heterozygous diploid, systematic mutation set PMID:24360837
- BNI4 (Bni4p): null, homozygous diploid, systematic mutation set PMID:24360837
- CDC23 (anaphase promoting complex subunit CDC23): null, heterozygous diploid, systematic mutation set PMID:24360837
- CDC31 (centrin): null, heterozygous diploid, systematic mutation set PMID:24360837
- DEF1 (DNA damage-responsive RNA polymerase-degradation factor DEF1): null, heterozygous diploid, systematic mutation set PMID:24360837
- DIA1 (Dia1p): null, homozygous diploid, systematic mutation set PMID:24360837
- EPS1 (protein disulfide isomerase EPS1): null, heterozygous diploid, systematic mutation set PMID:24360837
- FHL1 (Fhl1p): null, heterozygous diploid, systematic mutation set PMID:24360837
- FIT3 (Fit3p): null, heterozygous diploid, systematic mutation set PMID:24360837
- FPS1 (Fps1p): null, homozygous diploid, systematic mutation set PMID:24360837
- FUN12 (translation initiation factor eIF5B): null, heterozygous diploid, systematic mutation set PMID:24360837
- GPD1 (glycerol-3-phosphate dehydrogenase (NAD(+)) GPD1): null, heterozygous diploid, systematic mutation set PMID:24360837
- HDA2 (Hda2p): null, homozygous diploid, systematic mutation set PMID:24360837
- HDA3 (Hda3p): null, homozygous diploid, systematic mutation set PMID:24360837
- HFI1 (Hfi1p): null, heterozygous diploid, systematic mutation set PMID:24360837
- HOI1 (lipid homeostasis maintenance protein HOI1): null, heterozygous diploid, systematic mutation set PMID:24360837
- HSM3 (Hsm3p): null, homozygous diploid, systematic mutation set PMID:24360837
- HTZ1 (histone H2AZ): null, heterozygous diploid, systematic mutation set PMID:24360837
- IDH1 (isocitrate dehydrogenase (NAD(+)) IDH1): null, heterozygous diploid, systematic mutation set PMID:24360837
- IRC15 (Irc15p): null, heterozygous diploid, systematic mutation set PMID:24360837
- IRC25 (Irc25p): null, homozygous diploid, systematic mutation set PMID:24360837
- ISF1 (Isf1p): null, heterozygous diploid, systematic mutation set PMID:24360837
- JIP3 (Jip3p): null, homozygous diploid, systematic mutation set PMID:24360837
- KAR9 (Kar9p): null, homozygous diploid, systematic mutation set PMID:24360837
- KKQ8 (putative serine/threonine protein kinase KKQ8): null, heterozygous diploid, systematic mutation set PMID:24360837
- KSP1 (putative serine/threonine protein kinase KSP1): null, heterozygous diploid, systematic mutation set PMID:24360837
- LAM4 (Lam4p): null, heterozygous diploid, systematic mutation set PMID:24360837
- LTE1 (mitotic regulator LTE1): null, homozygous diploid, systematic mutation set PMID:24360837
- MET32 (Met32p): null, homozygous diploid, systematic mutation set PMID:24360837
- MID2 (Mid2p): null, homozygous diploid, systematic mutation set PMID:24360837
- MIG2 (Mig2p): null, heterozygous diploid, systematic mutation set PMID:24360837
- MSN5 (karyopherin MSN5): null, heterozygous diploid, systematic mutation set PMID:24360837; null, homozygous diploid, systematic mutation set PMID:24360837
- MTC7 (Mtc7p): null, heterozygous diploid, systematic mutation set PMID:24360837
- MTG2 (putative GTPase MTG2): null, heterozygous diploid, systematic mutation set PMID:24360837
- NFU1 (Nfu1p): null, heterozygous diploid, systematic mutation set PMID:24360837
- NOP6 (Nop6p): null, homozygous diploid, systematic mutation set PMID:24360837
- NST1 (Nst1p): null, heterozygous diploid, systematic mutation set PMID:24360837
- NTG1 (bifunctional N-glycosylase/AP lyase NTG1): null, homozygous diploid, systematic mutation set PMID:24360837
- NUP188 (Nup188p): null, homozygous diploid, systematic mutation set PMID:24360837
- PAB1 (polyadenylate-binding protein): null, heterozygous diploid, systematic mutation set PMID:24360837
- PAC2 (Pac2p): null, heterozygous diploid, systematic mutation set PMID:24360837
- PAL1 (Pal1p): null, heterozygous diploid, systematic mutation set PMID:24360837
- PMT2 (dolichyl-phosphate-mannose-protein mannosyltransferase PMT2): null, heterozygous diploid, systematic mutation set PMID:24360837
- POC4 (Poc4p): null, homozygous diploid, systematic mutation set PMID:24360837
- PRE9 (proteasome core particle subunit alpha 3): null, homozygous diploid, systematic mutation set PMID:24360837
- PRP11 (spliceosome assembly protein PRP11): null, heterozygous diploid, systematic mutation set PMID:24360837
- PRS4 (ribose phosphate diphosphokinase subunit PRS4): null, heterozygous diploid, systematic mutation set PMID:24360837
- PRY2 (sterol-binding protein): null, heterozygous diploid, systematic mutation set PMID:24360837
- PSP1 (Psp1p): null, heterozygous diploid, systematic mutation set PMID:24360837
- PSY1 (Dubious open reading frame; unlikely to encode a functional protein, based on available experimental and comparative sequence data; not conserved in closely related Saccharomyces species; 69% of ORF overlaps the uncharacterized ORF YKL075C): null, heterozygous diploid, systematic mutation set PMID:24360837
- RAD51 (recombinase RAD51): null, heterozygous diploid, systematic mutation set PMID:24360837
- RCE1 (CAAX prenyl protease): null, homozygous diploid, systematic mutation set PMID:24360837
- RET2 (coatomer subunit delta): null, heterozygous diploid, systematic mutation set PMID:24360837
- RHO1 (Rho family GTPase RHO1): null, heterozygous diploid, systematic mutation set PMID:24360837
- RIM2 (Rim2p): null, heterozygous diploid, systematic mutation set PMID:24360837
- RNY1 (ribonuclease T2): null, heterozygous diploid, systematic mutation set PMID:24360837
- RPB11 (DNA-directed RNA polymerase II core subunit RPB11): null, heterozygous diploid, systematic mutation set PMID:24360837
- RPC17 (DNA-directed RNA polymerase III subunit RPC17): null, heterozygous diploid, systematic mutation set PMID:24360837
- RPC34 (DNA-directed RNA polymerase III subunit C34): null, heterozygous diploid, systematic mutation set PMID:24360837
- RPN10 (proteasome regulatory particle base subunit RPN10): null, homozygous diploid, systematic mutation set PMID:24360837
- RPN11 (proteasome regulatory particle lid subunit RPN11): null, heterozygous diploid, systematic mutation set PMID:24360837
- RPN3 (proteasome regulatory particle lid subunit RPN3): null, heterozygous diploid, systematic mutation set PMID:24360837
- RPN6 (proteasome regulatory particle lid subunit RPN6): null, heterozygous diploid, systematic mutation set PMID:24360837
- RPO21 (DNA-directed RNA polymerase II core subunit RPO21): null, heterozygous diploid, systematic mutation set PMID:24360837
- RPO31 (DNA-directed RNA polymerase III core subunit RPO31): null, heterozygous diploid, systematic mutation set PMID:24360837
- RPT3 (proteasome regulatory particle base subunit RPT3): null, heterozygous diploid, systematic mutation set PMID:24360837
- RPT4 (proteasome regulatory particle base subunit RPT4): null, heterozygous diploid, systematic mutation set PMID:24360837
- RSC8 (Rsc8p): null, heterozygous diploid, systematic mutation set PMID:24360837
- RSC9 (Rsc9p): null, heterozygous diploid, systematic mutation set PMID:24360837
- RSF2 (Rsf2p): null, heterozygous diploid, systematic mutation set PMID:24360837
- RSM22 (tRNA methyltransferase RSM22): null, heterozygous diploid, systematic mutation set PMID:24360837
- RTR1 (RNA polymerase II subunit B1 CTD phosphatase RTR1): null, homozygous diploid, systematic mutation set PMID:24360837
- SAR1 (Arf family GTPase SAR1): null, heterozygous diploid, systematic mutation set PMID:24360837
- SBE22 (Sbe22p): null, heterozygous diploid, systematic mutation set PMID:24360837
- SCW10 (putative family 17 glucosidase): null, heterozygous diploid, systematic mutation set PMID:24360837
- SEC21 (coatomer subunit gamma): null, heterozygous diploid, systematic mutation set PMID:24360837
- SEC24 (COPII subunit SEC24): null, heterozygous diploid, systematic mutation set PMID:24360837
- SEC31 (Sec31p): null, heterozygous diploid, systematic mutation set PMID:24360837
- SEM1 (proteasome regulatory particle lid subunit SEM1): null, homozygous diploid, systematic mutation set PMID:24360837
- SFH1 (Sfh1p): null, heterozygous diploid, systematic mutation set PMID:24360837
- SGD1 (Sgd1p): null, heterozygous diploid, systematic mutation set PMID:24360837
- SLX5 (SUMO-targeted ubiquitin ligase complex subunit SLX5): null, heterozygous diploid, systematic mutation set PMID:24360837
- SPS1 (putative serine/threonine protein kinase SPS1): null, heterozygous diploid, systematic mutation set PMID:24360837
- STH1 (RSC chromatin remodeling complex ATPase subunit STH1): null, heterozygous diploid, systematic mutation set PMID:24360837
- STM1 (Stm1p): null, heterozygous diploid, systematic mutation set PMID:24360837; null, homozygous diploid, systematic mutation set PMID:24360837
- SWR1 (chromatin-remodeling protein SWR1): null, heterozygous diploid, systematic mutation set PMID:24360837
- SYH1 (Syh1p): null, heterozygous diploid, systematic mutation set PMID:24360837
- TAF12 (Taf12p): null, heterozygous diploid, systematic mutation set PMID:24360837
- TDA3 (Tda3p): null, heterozygous diploid, systematic mutation set PMID:24360837
- TRE2 (putative zinc metalloprotease): null, heterozygous diploid, systematic mutation set PMID:24360837
- TRM9 (tRNA (carboxymethyluridine(34)-5-O)-methyltransferase): null, homozygous diploid, systematic mutation set PMID:24360837
- TRS85 (Trs85p): null, homozygous diploid, systematic mutation set PMID:24360837
- TUB2 (beta-tubulin): null, heterozygous diploid, systematic mutation set PMID:24360837
- TUB3 (alpha-tubulin TUB3): null, homozygous diploid, systematic mutation set PMID:24360837
- UBX4 (Ubx4p): null, homozygous diploid, systematic mutation set PMID:24360837
- UTR5 (Utr5p): null, heterozygous diploid, systematic mutation set PMID:24360837
- VOA1 (Voa1p): null, homozygous diploid, systematic mutation set PMID:24360837
- VPR1 (Vpr1p): null, heterozygous diploid, systematic mutation set PMID:24360837
- VPS13 (membrane morphogenesis protein VPS13): null, homozygous diploid, systematic mutation set PMID:24360837
- VPS71 (Vps71p): null, homozygous diploid, systematic mutation set PMID:24360837
- YAL037W (uncharacterized protein): null, heterozygous diploid, systematic mutation set PMID:24360837
- YBL062W: null, heterozygous diploid, systematic mutation set PMID:24360837
- YDL196W: null, heterozygous diploid, systematic mutation set PMID:24360837
- YDL211C (uncharacterized protein): null, heterozygous diploid, systematic mutation set PMID:24360837
- YDR526C: null, heterozygous diploid, systematic mutation set PMID:24360837
- YHI9 (Yhi9p): null, heterozygous diploid, systematic mutation set PMID:24360837
- YHR139C-A (uncharacterized protein): null, heterozygous diploid, systematic mutation set PMID:24360837
- YHR140W (uncharacterized protein): null, heterozygous diploid, systematic mutation set PMID:24360837
- YIL014C-A (uncharacterized protein): null, heterozygous diploid, systematic mutation set PMID:24360837
- YLR232W: null, homozygous diploid, systematic mutation set PMID:24360837
- YOR248W: null, heterozygous diploid, systematic mutation set PMID:24360837
- YPL251W: null, heterozygous diploid, systematic mutation set PMID:24360837

Phenotype: resistance to chemicals: decreased (trapoxin A)
Parent terms: is a resistance to chemicals: decreased
